Organism: Aspergillus nidulans FGSC A4
Source: Gene Ontology annotations
Aspect: cellular component
Evidence codes: IBA biological aspect of ancestor; IEA electronic annotation

Genes annotated directly (3):
- ANIA_05889 (protein seh1): part of, IBA
- ANIA_08701 (Mtc5p): part of, IBA
- sec13 (GTPase-activating protein SEC13): part of, IEA

Further genes annotated to more specific terms (4):
ANIA_00439 ANIA_04518 iml1 npr3

GO term: Seh1-associated complex
A GTPase-activating protein (GAP) complex that regulates TORC1 signaling by interacting with the Rag GTPase. In S. cerevisiae the complex contains Seh1p, Sec13p, Npr2p, Npr3p, Iml1p, Mtc5p, Rtc1p, and Sea4p.
Identifier: GO:0035859
Synonyms: GATOR complex; SEA complex
Parent terms: is a protein-containing complex
Child terms with annotated genes: GATOR2 complex (2); GATOR1 complex (3)
